Gene set: DG(24:1n9/0:0/24:1n9)
Species: Homo sapiens
Database: Harmonizome dataset HMDB Metabolites of Enzymes
Link: http://www.hmdb.ca/metabolites/HMDB56267
Set type: metabolite
Association: protein-metabolite associations by manual literature curation
Measurement: association by literature curation

Genes (108):
- AGK (acylglycerol kinase)
- AKAP13 (A-kinase anchoring protein 13)
- ARAF (A-Raf proto-oncogene, serine/threonine kinase)
- ARHGAP29 (Rho GTPase activating protein 29)
- ARHGAP45 (Rho GTPase activating protein 45)
- ARHGEF2 (Rho/Rac guanine nucleotide exchange factor 2)
- ARHGEF28 (Rho guanine nucleotide exchange factor 28)
- AWAT1 (acyl-CoA wax alcohol acyltransferase 1)
- AWAT2 (acyl-CoA wax alcohol acyltransferase 2)
- BRAF (B-Raf proto-oncogene, serine/threonine kinase)
- CDC42BPA (CDC42 binding protein kinase alpha)
- CDC42BPB (CDC42 binding protein kinase beta)
- CDC42BPG (CDC42 binding protein kinase gamma)
- CDIPT (CDP-diacylglycerol--inositol 3-phosphatidyltransferase)
- CDS1 (CDP-diacylglycerol synthase 1)
- CDS2 (CDP-diacylglycerol synthase 2)
- CEL (carboxyl ester lipase)
- CHPT1 (choline phosphotransferase 1)
- CIT (citron rho-interacting serine/threonine kinase)
- DAGLA (diacylglycerol lipase alpha)
- DAGLB (diacylglycerol lipase beta)
- DEF8 (differentially expressed in FDCP 8 homolog)
- DGAT1 (diacylglycerol O-acyltransferase 1)
- DGAT2 (diacylglycerol O-acyltransferase 2)
- DGAT2L6 (diacylglycerol O-acyltransferase 2 like 6)
- DGKA (diacylglycerol kinase alpha)
- DGKB (diacylglycerol kinase beta)
- DGKD (diacylglycerol kinase delta)
- DGKE (diacylglycerol kinase epsilon)
- DGKG (diacylglycerol kinase gamma)
- DGKH (diacylglycerol kinase eta)
- DGKI (diacylglycerol kinase iota)
- DGKK (diacylglycerol kinase kappa)
- DGKQ (diacylglycerol kinase theta)
- GAL3ST1 (galactose-3-O-sulfotransferase 1)
- GMIP (GEM interacting protein)
- KSR1 (kinase suppressor of ras 1)
- KSR2 (kinase suppressor of ras 2)
- LIPC (lipase C, hepatic type)
- LIPE (lipase E, hormone sensitive type)
- LIPF (lipase F, gastric type)
- LIPG (lipase G, endothelial type)
- LPL (lipoprotein lipase)
- MOGAT1 (monoacylglycerol O-acyltransferase 1)
- MOGAT2 (monoacylglycerol O-acyltransferase 2)
- MOGAT3 (monoacylglycerol O-acyltransferase 3)
- MYO9B (myosin IXB)
- PCYT1A (phosphate cytidylyltransferase 1A, choline)
- PGS1 (phosphatidylglycerophosphate synthase 1)
- PITPNM1 (phosphatidylinositol transfer protein membrane associated 1)
- PLCB1 (phospholipase C beta 1)
- PLCB2 (phospholipase C beta 2)
- PLCB3 (phospholipase C beta 3)
- PLCB4 (phospholipase C beta 4)
- PLCD1 (phospholipase C delta 1)
- PLCD3 (phospholipase C delta 3)
- PLCD4 (phospholipase C delta 4)
- PLCE1 (phospholipase C epsilon 1)
- PLCG1 (phospholipase C gamma 1)
- PLCG2 (phospholipase C gamma 2)
- PLCH1 (phospholipase C eta 1)
- PLCH2 (phospholipase C eta 2)
- PLCZ1 (phospholipase C zeta 1)
- PLEKHM1 (pleckstrin homology and RUN domain containing M1)
- PLEKHM3 (pleckstrin homology domain containing M3)
- PLPP1 (phospholipid phosphatase 1)
- PLPP2 (phospholipid phosphatase 2)
- PLPP3 (phospholipid phosphatase 3)
- PNLIP (pancreatic lipase)
- PNLIPRP1 (pancreatic lipase related protein 1)
- PNLIPRP2 (pancreatic lipase related protein 2 (gene/pseudogene))
- PNLIPRP3 (pancreatic lipase related protein 3)
- PNPLA2 (patatin like domain 2, triacylglycerol lipase)
- PNPLA3 (patatin like domain 3, 1-acylglycerol-3-phosphate O-acyltransferase)
- PNPLA4 (patatin like domain 4, phospholipase and triacylglycerol lipase)
- PRKCA (protein kinase C alpha)
- PRKCB (protein kinase C beta)
- PRKCD (protein kinase C delta)
- PRKCE (protein kinase C epsilon)
- PRKCG (protein kinase C gamma)
- PRKCH (protein kinase C eta)
- PRKCI (protein kinase C iota)
- PRKCQ (protein kinase C theta)
- PRKCZ (protein kinase C zeta)
- PRKD1 (protein kinase D1)
- PRKD2 (protein kinase D2)
- PRKD3 (protein kinase D3)
- RAF1 (Raf-1 proto-oncogene, serine/threonine kinase)
- RAPGEF2 (Rap guanine nucleotide exchange factor 2)
- RASGRP1 (RAS guanyl releasing protein 1)
- RASGRP2 (RAS guanyl releasing protein 2)
- RASGRP4 (RAS guanyl releasing protein 4)
- RASSF1 (Ras association domain family member 1)
- ROCK1 (Rho associated coiled-coil containing protein kinase 1)
- ROCK2 (Rho associated coiled-coil containing protein kinase 2)
- SGMS1 (sphingomyelin synthase 1)
- SGMS2 (sphingomyelin synthase 2)
- SLC27A1 (solute carrier family 27 member 1)
- STAC3 (SH3 and cysteine rich domain 3)
- TNS2 (tensin 2)
- TRPC3 (transient receptor potential cation channel subfamily C member 3)
- TRPC6 (transient receptor potential cation channel subfamily C member 6)
- TRPC7 (transient receptor potential cation channel subfamily C member 7)
- UNC13A (unc-13 homolog A)
- UNC13B (unc-13 homolog B)
- UNC13C (unc-13 homolog C)
- VAV2 (vav guanine nucleotide exchange factor 2)
- VAV3 (vav guanine nucleotide exchange factor 3)
